Organism: Homo sapiens
Source: Enrichr library Pfam Domains 2019
Set type: genes whose proteins contain a domain or belong to a family
Resource: https://pfam.xfam.org/

Genes (52):
ARHGAP33, ARHGEF37, ARHGEF38, ARHGEF7, CASK, CASKIN1, CASKIN2, CRK, CRKL, DLG2, DNMBP, FYB1, ITSN2, MIA, MIA2, MIA3, MNMIP1, MPP1, MPP2, MPP7, MYO15A, MYO15B, MYO7B, OTOR, PALS1,
PALS2, RIMBP2, RIMBP3, RIMBP3B, RIMBP3C, RUSC2, SAMSN1, SASH1, SASH3, SH3BP4, SH3D19, SH3GL2, SH3GL3, SH3PXD2B, SH3RF2, SHANK1, SHANK2, SHANK3, SORBS1, STAC3, TJP1, TJP2, TJP3, TSPOAP1, VAV2,
VAV3, ZDHHC6

Gene set: SH3 2
